superoxide metabolic process
Homo sapiens, Harmonizome dataset GO Biological Process Annotations

The chemical reactions and pathways involving superoxide, the superoxide anion O2- (superoxide free radical), or any compound containing this species. (Gene Ontology, GO_0006801)

Link: http://amigo.geneontology.org/amigo/term/GO:0006801
Set type: biological process
Association: gene-biological process associations from curated gene annotations
Measurement: association by literature curation

Genes (31):
- ALOX12 (arachidonate 12-lipoxygenase, 12S type)
- ATP7A (ATPase copper transporting alpha)
- CCS (copper chaperone for superoxide dismutase)
- CYB5R4 (cytochrome b5 reductase 4)
- CYBA (cytochrome b-245 alpha chain)
- CYBB (cytochrome b-245 beta chain)
- DUOX1 (dual oxidase 1)
- EDN1 (endothelin 1)
- FANCC (FA complementation group C)
- MPO (myeloperoxidase)
- MT3 (metallothionein 3)
- NCF1 (neutrophil cytosolic factor 1)
- NCF2 (neutrophil cytosolic factor 2)
- NOS2 (nitric oxide synthase 2)
- NOX1 (NADPH oxidase 1)
- NOX3 (NADPH oxidase 3)
- NOX4 (NADPH oxidase 4)
- NOX5 (NADPH oxidase 5)
- NOXA1 (NADPH oxidase activator 1)
- NOXO1 (NADPH oxidase organizer 1)
- NQO1 (NAD(P)H quinone dehydrogenase 1)
- NRROS (negative regulator of reactive oxygen species)
- PRDX1 (peroxiredoxin 1)
- PRDX2 (peroxiredoxin 2)
- PREX1 (phosphatidylinositol-3,4,5-trisphosphate dependent Rac exchange factor 1)
- PRG3 (proteoglycan 3, pro eosinophil major basic protein 2)
- SH3PXD2A (SH3 and PX domains 2A)
- SH3PXD2B (SH3 and PX domains 2B)
- SOD1 (superoxide dismutase 1)
- SOD2 (superoxide dismutase 2)
- SOD3 (superoxide dismutase 3)
